Gene list: MP_TUBULAR_NEPHRITIS
Species: Mus musculus
Database: MSigDB 2026.2.Mm, Mammalian Phenotype Ontology
Description: inflammation of the renal tubules
Exact source: MP:0002704

Members (6):
Dcn, Maf, Mdk, Spta1, Sptb, Wwtr1
